Organism: Mus musculus
Source: MSigDB 2026.2.Mm, Mammalian Phenotype Ontology

Members (12):
Igfbp6 Tnfsf4 Pon3 Pon2 Carmn Klf15 Hps1 Pon1 Rora Scarb1 Apoe Ldlr

Gene list: MP_INCREASED_SUSCEPTIBILITY_TO_ATHEROSCLEROSIS
more likely than normal to develop thickening and loss of elasticity of arterial walls, involving lipid deposition and thickening of intimal layers within arteries
Exact source: MP:0005339
